GW320571X
Homo sapiens, Probes & Drugs

Targets (7):
- AKT2 (AKT serine/threonine kinase 2): inhibitor; biochemical pActivity 5.93
- CDK6 (cyclin dependent kinase 6): inhibitor; biochemical pActivity 5.73
- EGFR (epidermal growth factor receptor): inhibitor; biochemical pActivity 6.26
- MAP2K2 (mitogen-activated protein kinase kinase 2): inhibitor; biochemical pActivity 5.79
- NQO1 (NAD(P)H quinone dehydrogenase 1): inhibitor; biochemical pActivity 6.17
- PYGL (glycogen phosphorylase L): inhibitor; biochemical pActivity 5.85
- RIPK2 (receptor interacting serine/threonine kinase 2): inhibitor; biochemical pActivity 6.17
